Set: PMC5617412-oncotarget-08-61133-s002.xls-Diff Data CNNvs Vec Down-Annotation
Species: Homo sapiens
Database: Enrichr library Rummagene signatures
Study: PMC5617412
Set type: gene sets mined from supplementary tables of open-access papers
Resource: https://rummagene.com/

Labelled down (82):
FANK1, HAUS2, FGF18, MRTO4, NDUFA7, GJB4, TRAPPC6A, MEGF8, VWA5A, SLPI, AIM2, OR1I1, LYPLAL1, KCNS2, ALOX5AP, STMN2, SLC12A2, ODAPH, IL11, BEAN1, PAX4, MMP9, S100A1, RBKS, HSD11B1,
PILRB, CCL20, CXCL6, SORBS2, NMNAT1, MT2A, FCER1G, TMPRSS2, SPATA4, SMARCD1, SPACA9, SYCE3, BDKRB2, DPP9, UGCG, TNFSF13B, ANKMY1, LAMTOR2, LRFN5, CXCL5, SLITRK4, CBR1, CA9, TSNAXIP1, SSTR5,
RPL23, CLEC11A, MLF1, WFDC3, KRT222, SCG5, NECAB2, SAA2, SAA1, FABP6, SLC7A2, CRIP1, ITGAX, TMEM35A, ISM1, ACTG2, BARHL1, PSMB8, MT1X, TMEM141, CCL5, VHL, SLC16A6, GOSR1, FAM162A,
SPATA17, KCNK3, KRTAP20-2, RGS5, ATP12A, LRRC15, AURKC
